Phenotype: haploinsufficient (part 10 of 12)
Species: Saccharomyces cerevisiae S288C
Database: Saccharomyces Genome Database phenotype annotations
Description: The heterozygous diploid displays a decreased growth rate relative to a diploid that is homozygous wild type at that locus.
Identifier: APO:0000152
Parent terms: is a fitness
Child terms with annotated genes: haploinsufficient (NVP-BHS345) (21)
Aspect: observable

Genes whose perturbation gives this phenotype, continued:
- RBK1: null, heterozygous diploid, competitive growth, turbidostat growth in FPM medium, Relative growth score: -0.0179 PMID:22244311
- MCM6: null, heterozygous diploid, systematic mutation set PMID:29768403
- YDL158C: null, heterozygous diploid, systematic mutation set PMID:29768403
- CDC16: null, heterozygous diploid, systematic mutation set PMID:29768403
- YOR029W: null, heterozygous diploid, competitive growth, turbidostat growth in FPM medium, Relative growth score: -0.0038 PMID:22244311
- RPL20A: null, heterozygous diploid, competitive growth PMID:15716499; null, heterozygous diploid, competitive growth, turbidostat growth in FPM medium, Relative growth score: -0.0219 PMID:22244311; null, heterozygous diploid, competitive growth, conditions that mimic Phase I of a batch fermentation (equiv PMID:24040173
- AAH1: null, heterozygous diploid, competitive growth, turbidostat growth in FPM medium, Relative growth score: -0.0034 PMID:22244311
- TSA1: null, heterozygous diploid, competitive growth, turbidostat growth in FPM medium, Relative growth score: -0.0069 PMID:22244311
- PEP4: null, heterozygous diploid, competitive growth, turbidostat growth in FPM medium, Relative growth score: -0.003 PMID:22244311
- PRP16: null, heterozygous diploid, competitive growth, turbidostat growth in FPM medium, Relative growth score: -0.0028 PMID:22244311
- HBS1: null, heterozygous diploid, competitive growth, turbidostat growth in FPM medium, Relative growth score: -0.0049 PMID:22244311
- LAC1: null, heterozygous diploid, competitive growth, turbidostat growth in FPM medium, Relative growth score: -0.0035 PMID:22244311
- DIB1: null, heterozygous diploid, systematic mutation set PMID:29768403
- YPL216W: null, heterozygous diploid, competitive growth, turbidostat growth in FPM medium, Relative growth score: -0.0097 PMID:22244311
- RSE1: null, heterozygous diploid, systematic mutation set PMID:29768403
- MRPL27: null, heterozygous diploid, competitive growth, turbidostat growth in FPM medium, Relative growth score: -0.0174 PMID:22244311
- YJL202C: null, heterozygous diploid, competitive growth, turbidostat growth in FPM medium, Relative growth score: -0.0021 PMID:22244311; null, heterozygous diploid, systematic mutation set PMID:29768403
- DNF1: null, heterozygous diploid, competitive growth, turbidostat growth in FPM medium, Relative growth score: -0.0172 PMID:22244311
- CLU1: null, heterozygous diploid, competitive growth, turbidostat growth in FPM medium, Relative growth score: -0.0082 PMID:22244311
- WBP1: null, heterozygous diploid, systematic mutation set PMID:29768403
- AVO2: null, heterozygous diploid, competitive growth, turbidostat growth in FPM medium, Relative growth score: -0.0097 PMID:22244311
- YKL177W: null, heterozygous diploid, competitive growth, turbidostat growth in FPM medium, Relative growth score: -0.0021 PMID:22244311
- GPI16: null, heterozygous diploid, competitive growth, turbidostat growth in FPM medium, Relative growth score: -0.0018 PMID:22244311; null, heterozygous diploid, systematic mutation set PMID:29768403
- SKP2: null, heterozygous diploid, competitive growth, turbidostat growth in FPM medium, Relative growth score: -0.0026 PMID:22244311
- SCM3: null, heterozygous diploid, competitive growth, turbidostat growth in FPM medium, Relative growth score: -0.0027 PMID:22244311; null, heterozygous diploid, competitive growth, conditions that mimic Phase II of a batch fermentation (equi PMID:24040173; null, heterozygous diploid, systematic mutation set PMID:29768403
- RPS29B: null, heterozygous diploid, competitive growth PMID:15716499; null, heterozygous diploid, competitive growth, turbidostat growth in FPM medium, Relative growth score: -0.0155 PMID:22244311
- YPR092W: null, heterozygous diploid, competitive growth, turbidostat growth in FPM medium, Relative growth score: -0.0027 PMID:22244311
- HYP2: null, heterozygous diploid, competitive growth PMID:15716499; null, heterozygous diploid, competitive growth, turbidostat growth in FPM medium, Relative growth score: -0.0244 PMID:22244311; null, heterozygous diploid, systematic mutation set PMID:29768403
- URA8: null, heterozygous diploid, competitive growth, turbidostat growth in FPM medium, Relative growth score: -0.0042 PMID:22244311
- CBK1: null, heterozygous diploid, competitive growth, conditions that mimic Phase I of a batch fermentation (equiv PMID:24040173; null, heterozygous diploid, systematic mutation set PMID:29768403
- YJR149W: null, heterozygous diploid, competitive growth, turbidostat growth in FPM medium, Relative growth score: -0.006 PMID:22244311
- PRE6: null, heterozygous diploid, competitive growth, turbidostat growth in FPM medium, Relative growth score: -0.0034 PMID:22244311; null, heterozygous diploid, systematic mutation set PMID:29768403
- VPS65: null, heterozygous diploid, competitive growth, turbidostat growth in FPM medium, Relative growth score: -0.005 PMID:22244311
- NUD1: null, heterozygous diploid, competitive growth, turbidostat growth in FPM medium, Relative growth score: -0.0047 PMID:22244311; null, heterozygous diploid, systematic mutation set PMID:29768403
- MIH1: null, heterozygous diploid, competitive growth, turbidostat growth in FPM medium, Relative growth score: -0.0148 PMID:22244311
- OSH6: null, heterozygous diploid, competitive growth, turbidostat growth in FPM medium, Relative growth score: -0.0037 PMID:22244311; null, heterozygous diploid, competitive growth, conditions that mimic Phase II of a batch fermentation (equi PMID:24040173
- AYR1: null, heterozygous diploid, competitive growth, turbidostat growth in FPM medium, Relative growth score: -0.0038 PMID:22244311
- USE1: null, heterozygous diploid, systematic mutation set PMID:29768403
- YML6: null, heterozygous diploid, competitive growth, turbidostat growth in FPM medium, Relative growth score: -0.0082 PMID:22244311
- CBF2: null, heterozygous diploid, systematic mutation set PMID:29768403
- PDR8: null, heterozygous diploid, competitive growth, turbidostat growth in FPM medium, Relative growth score: -0.007 PMID:22244311
- PRI1: null, heterozygous diploid, systematic mutation set PMID:29768403
- USO1: null, heterozygous diploid, systematic mutation set PMID:29768403
- GIC1: null, heterozygous diploid, competitive growth, turbidostat growth in FPM medium, Relative growth score: -0.0059 PMID:22244311
- BOP2: null, heterozygous diploid, competitive growth, turbidostat growth in FPM medium, Relative growth score: -0.0035 PMID:22244311
- YBL053W: null, heterozygous diploid, competitive growth, turbidostat growth in FPM medium, Relative growth score: -0.0052 PMID:22244311
- SEC61: null, heterozygous diploid, competitive growth, turbidostat growth in FPM medium, Relative growth score: -0.0059 PMID:22244311; null, heterozygous diploid, systematic mutation set PMID:29768403
- MAK32: null, heterozygous diploid, competitive growth, conditions that mimic Phase I of a batch fermentation (equiv PMID:24040173
- NUP49: null, heterozygous diploid, competitive growth, turbidostat growth in FPM medium, Relative growth score: -0.0077 PMID:22244311; null, heterozygous diploid, systematic mutation set PMID:29768403
- IES2: null, heterozygous diploid, competitive growth, turbidostat growth in FPM medium, Relative growth score: -0.0071 PMID:22244311
- YKR012C: null, heterozygous diploid, competitive growth, turbidostat growth in FPM medium, Relative growth score: -0.0042 PMID:22244311
- OM14: null, heterozygous diploid, competitive growth, turbidostat growth in FPM medium, Relative growth score: -0.0056 PMID:22244311
- GCD2: null, heterozygous diploid, systematic mutation set PMID:29768403
- RER2: null, heterozygous diploid, competitive growth, turbidostat growth in FPM medium, Relative growth score: -0.0098 PMID:22244311; null, heterozygous diploid, systematic mutation set PMID:29768403
- HOP2: null, heterozygous diploid, competitive growth, turbidostat growth in FPM medium, Relative growth score: -0.0065 PMID:22244311
- CAB5: null, heterozygous diploid, competitive growth, turbidostat growth in FPM medium, Relative growth score: -0.0023 PMID:22244311
- HAP5: null, heterozygous diploid, competitive growth, turbidostat growth in FPM medium, Relative growth score: -0.0058 PMID:22244311
- KIN82: null, heterozygous diploid, competitive growth, turbidostat growth in FPM medium, Relative growth score: -0.0057 PMID:22244311
- MED4: null, heterozygous diploid, competitive growth, turbidostat growth in FPM medium, Relative growth score: -0.0217 PMID:22244311
- FHL1: null, heterozygous diploid, competitive growth, turbidostat growth in FPM medium, Relative growth score: -0.0068 PMID:22244311; null, heterozygous diploid, systematic mutation set PMID:29768403
- RED1: null, heterozygous diploid, competitive growth, turbidostat growth in FPM medium, Relative growth score: -0.0046 PMID:22244311
- SCD5: null, heterozygous diploid, competitive growth, turbidostat growth in FPM medium, Relative growth score: -0.0023 PMID:22244311; null, heterozygous diploid, systematic mutation set PMID:29768403
- DDE1: null, heterozygous diploid, competitive growth, turbidostat growth in FPM medium, Relative growth score: -0.004 PMID:22244311
- UBA2: null, heterozygous diploid, systematic mutation set PMID:29768403
- TAM41: null, heterozygous diploid, systematic mutation set PMID:29768403
- TOP2: null, heterozygous diploid, systematic mutation set PMID:29768403
- GPB2: null, heterozygous diploid, competitive growth, turbidostat growth in FPM medium, Relative growth score: -0.0058 PMID:22244311
- NNR2: null, heterozygous diploid, competitive growth, turbidostat growth in FPM medium, Relative growth score: -0.0029 PMID:22244311
- VTC2: null, heterozygous diploid, competitive growth, turbidostat growth in FPM medium, Relative growth score: -0.0024 PMID:22244311
- HEM4: null, heterozygous diploid, systematic mutation set PMID:29768403
- ATP19: null, heterozygous diploid, competitive growth, conditions that mimic Phase I of a batch fermentation (equiv PMID:24040173
- CLP1: null, heterozygous diploid, competitive growth, turbidostat growth in FPM medium, Relative growth score: -0.0116 PMID:22244311; null, heterozygous diploid, systematic mutation set PMID:29768403
- PDR5: null, heterozygous diploid, competitive growth, turbidostat growth in FPM medium, Relative growth score: -0.0057 PMID:22244311
- SAN1: null, heterozygous diploid, competitive growth, turbidostat growth in FPM medium, Relative growth score: -0.0047 PMID:22244311
- BUD30: null, heterozygous diploid, competitive growth, turbidostat growth in FPM medium, Relative growth score: -0.0047 PMID:22244311
- RPL23B: null, heterozygous diploid, competitive growth PMID:15716499; null, heterozygous diploid, competitive growth, turbidostat growth in FPM medium, Relative growth score: -0.0328 PMID:22244311
- ACA1: null, heterozygous diploid, competitive growth, turbidostat growth in FPM medium, Relative growth score: -0.0034 PMID:22244311
- RSC58: null, heterozygous diploid, systematic mutation set PMID:24374339; null, heterozygous diploid, systematic mutation set PMID:29768403
- ATP11: null, heterozygous diploid, competitive growth, turbidostat growth in FPM medium, Relative growth score: -0.0029 PMID:22244311
- PMU1: null, heterozygous diploid, competitive growth, turbidostat growth in FPM medium, Relative growth score: -0.0026 PMID:22244311
- MIC19: null, heterozygous diploid, competitive growth, turbidostat growth in FPM medium, Relative growth score: -0.0017 PMID:22244311
- NHP10 (Nhp10p): null, heterozygous diploid, competitive growth, turbidostat growth in FPM medium, Relative growth score: -0.0039 PMID:22244311
- CUE4: null, heterozygous diploid, competitive growth, turbidostat growth in FPM medium, Relative growth score: -0.0066 PMID:22244311
- RPS27B: null, heterozygous diploid, competitive growth PMID:15716499; null, heterozygous diploid, competitive growth, turbidostat growth in FPM medium, Relative growth score: -0.0311 PMID:22244311
- TPS2: null, heterozygous diploid, competitive growth, turbidostat growth in FPM medium, Relative growth score: -0.0025 PMID:22244311
- ADI1: null, heterozygous diploid, competitive growth, turbidostat growth in FPM medium, Relative growth score: -0.0048 PMID:22244311
- MCM10 (Mcm10p): null, heterozygous diploid, systematic mutation set PMID:29768403
- PSF2: null, heterozygous diploid, competitive growth, turbidostat growth in FPM medium, Relative growth score: -0.0034 PMID:22244311; null, heterozygous diploid, competitive growth, conditions that mimic Phase I of a batch fermentation (equiv PMID:24040173
- AQY1: null, heterozygous diploid, competitive growth, turbidostat growth in FPM medium, Relative growth score: -0.0041 PMID:22244311
- MLP1: null, heterozygous diploid, competitive growth, turbidostat growth in FPM medium, Relative growth score: -0.0047 PMID:22244311
- RKR1: null, heterozygous diploid, competitive growth, turbidostat growth in FPM medium, Relative growth score: -0.0028 PMID:22244311
- TAF5: null, heterozygous diploid, competitive growth PMID:15716499; null, heterozygous diploid, systematic mutation set PMID:29768403
- TAP42: null, heterozygous diploid, competitive growth, turbidostat growth in FPM medium, Relative growth score: -0.0047 PMID:22244311; null, heterozygous diploid, systematic mutation set PMID:29768403
- SUP35: null, heterozygous diploid, competitive growth, turbidostat growth in FPM medium, Relative growth score: -0.0039 PMID:22244311
- CDC13: null, heterozygous diploid, systematic mutation set PMID:29768403
- JLP1: null, heterozygous diploid, competitive growth, turbidostat growth in FPM medium, Relative growth score: -0.0075 PMID:22244311
- ORC3: null, heterozygous diploid, systematic mutation set PMID:29768403
- CKS1: null, heterozygous diploid, competitive growth, turbidostat growth in FPM medium, Relative growth score: -0.0039 PMID:22244311; null, heterozygous diploid, systematic mutation set PMID:29768403
- VAC17: null, heterozygous diploid, competitive growth, turbidostat growth in FPM medium, Relative growth score: -0.0039 PMID:22244311
- CUE5: null, heterozygous diploid, competitive growth, turbidostat growth in FPM medium, Relative growth score: -0.0023 PMID:22244311
- RFC5: null, heterozygous diploid, systematic mutation set PMID:29768403
- GNA1: null, heterozygous diploid, systematic mutation set PMID:29768403
- NAT2: null, heterozygous diploid, systematic mutation set PMID:29768403
- COG4: null, heterozygous diploid, competitive growth, turbidostat growth in FPM medium, Relative growth score: -0.0142 PMID:22244311
- TIF2: null, heterozygous diploid, competitive growth, turbidostat growth in FPM medium, Relative growth score: -0.0036 PMID:22244311
- MAM1: null, heterozygous diploid, competitive growth, turbidostat growth in FPM medium, Relative growth score: -0.0074 PMID:22244311
- CLF1: null, heterozygous diploid, systematic mutation set PMID:29768403
- NIP7: null, heterozygous diploid, systematic mutation set PMID:29768403
- ECM4: null, heterozygous diploid, competitive growth, turbidostat growth in FPM medium, Relative growth score: -0.0043 PMID:22244311
- GDS1: null, heterozygous diploid, competitive growth, turbidostat growth in FPM medium, Relative growth score: -0.0062 PMID:22244311
- SEC3: null, heterozygous diploid, systematic mutation set PMID:29768403
- RRP46: null, heterozygous diploid, competitive growth PMID:15716499; null, heterozygous diploid, competitive growth, turbidostat growth in FPM medium, Relative growth score: -0.0053 PMID:22244311
- DOA4: null, heterozygous diploid, competitive growth, turbidostat growth in FPM medium, Relative growth score: -0.0079 PMID:22244311
- CTH1: null, heterozygous diploid, competitive growth, turbidostat growth in FPM medium, Relative growth score: -0.0108 PMID:22244311
- EFM3 (protein-lysine N-methyltransferase): null, heterozygous diploid, competitive growth, turbidostat growth in FPM medium, Relative growth score: -0.0035 PMID:22244311
- RTT103: null, heterozygous diploid, competitive growth, conditions that mimic Phase I of a batch fermentation (equiv PMID:24040173
- YNL226W: null, heterozygous diploid, competitive growth, conditions that mimic Phase I of a batch fermentation (equiv PMID:24040173
- DPB4: null, heterozygous diploid, competitive growth, turbidostat growth in FPM medium, Relative growth score: -0.0028 PMID:22244311
- RAD6: null, heterozygous diploid, competitive growth, turbidostat growth in FPM medium, Relative growth score: -0.0051 PMID:22244311
- ERG20: null, heterozygous diploid, systematic mutation set PMID:29768403
- YLR111W (uncharacterized protein): null, heterozygous diploid, competitive growth, turbidostat growth in FPM medium, Relative growth score: -0.0044 PMID:22244311
- RPN10: null, heterozygous diploid, competitive growth, turbidostat growth in FPM medium, Relative growth score: -0.0043 PMID:22244311
- CSE4: null, heterozygous diploid, competitive growth, turbidostat growth in FPM medium, Relative growth score: -0.0037 PMID:22244311
- AVO1: null, heterozygous diploid, systematic mutation set PMID:29768403
- EXG2 (glucan exo-1,3-beta-glucosidase): null, heterozygous diploid, competitive growth, turbidostat growth in FPM medium, Relative growth score: -0.0024 PMID:22244311
- MDM36: null, heterozygous diploid, competitive growth, turbidostat growth in FPM medium, Relative growth score: -0.0053 PMID:22244311
- IMD4: null, heterozygous diploid, competitive growth, turbidostat growth in FPM medium, Relative growth score: -0.0052 PMID:22244311
- GCD14: null, heterozygous diploid, systematic mutation set PMID:29768403
- MRH4: null, heterozygous diploid, competitive growth, turbidostat growth in FPM medium, Relative growth score: -0.0027 PMID:22244311
- CCT8 (chaperonin-containing T-complex subunit CCT8): null, heterozygous diploid, systematic mutation set PMID:29768403
- SEC65: null, heterozygous diploid, systematic mutation set PMID:29768403
- ERG5: null, heterozygous diploid, competitive growth, turbidostat growth in FPM medium, Relative growth score: -0.0078 PMID:22244311
- SFB2: null, heterozygous diploid, competitive growth, turbidostat growth in FPM medium, Relative growth score: -0.0035 PMID:22244311
- YNR066C: null, heterozygous diploid, competitive growth, turbidostat growth in FPM medium, Relative growth score: -0.0035 PMID:22244311
- ECM2: null, heterozygous diploid, competitive growth, turbidostat growth in FPM medium, Relative growth score: -0.003 PMID:22244311
- CDC5 (polo kinase CDC5): null, heterozygous diploid, systematic mutation set PMID:29768403
- RRF1 (Rrf1p): null, heterozygous diploid, competitive growth, turbidostat growth in FPM medium, Relative growth score: -0.0364 PMID:22244311
- UBA4: null, heterozygous diploid, competitive growth, turbidostat growth in FPM medium, Relative growth score: -0.0037 PMID:22244311
- PHO87: null, heterozygous diploid, competitive growth, turbidostat growth in FPM medium, Relative growth score: -0.0201 PMID:22244311
- SWP82: null, heterozygous diploid, competitive growth, turbidostat growth in FPM medium, Relative growth score: -0.0039 PMID:22244311
- ERG12: null, heterozygous diploid, competitive growth, turbidostat growth in FPM medium, Relative growth score: -0.0049 PMID:22244311; null, heterozygous diploid, systematic mutation set PMID:29768403
- MRS1: null, heterozygous diploid, competitive growth, turbidostat growth in FPM medium, Relative growth score: -0.0055 PMID:22244311
- SEN34: null, heterozygous diploid, competitive growth, turbidostat growth in FPM medium, Relative growth score: -0.0068 PMID:22244311; null, heterozygous diploid, systematic mutation set PMID:29768403
- PBP1: null, heterozygous diploid, competitive growth, turbidostat growth in FPM medium, Relative growth score: -0.0064 PMID:22244311
- YNL150W: null, heterozygous diploid, competitive growth, turbidostat growth in FPM medium, Relative growth score: -0.0123 PMID:22244311; null, heterozygous diploid, competitive growth, conditions that mimic Phase I of a batch fermentation (equiv PMID:24040173
- BMT5: null, heterozygous diploid, competitive growth, turbidostat growth in FPM medium, Relative growth score: -0.0043 PMID:22244311
- SSD1: null, heterozygous diploid, competitive growth, conditions that mimic Phase I of a batch fermentation (equiv PMID:24040173
- DUO1: null, heterozygous diploid, competitive growth, turbidostat growth in FPM medium, Relative growth score: -0.0034 PMID:22244311
- GEF1: null, heterozygous diploid, competitive growth, conditions that mimic Phase II of a batch fermentation (equi PMID:24040173
- KAP122: null, heterozygous diploid, competitive growth, turbidostat growth in FPM medium, Relative growth score: -0.0045 PMID:22244311
- RBS1: null, heterozygous diploid, competitive growth, turbidostat growth in FPM medium, Relative growth score: -0.0038 PMID:22244311
- TAH18: null, heterozygous diploid, systematic mutation set PMID:29768403
- MDM38: null, heterozygous diploid, competitive growth, turbidostat growth in FPM medium, Relative growth score: -0.0046 PMID:22244311
- CTA1: null, heterozygous diploid, competitive growth, conditions that mimic Phase I of a batch fermentation (equiv PMID:24040173
- YOR302W: null, heterozygous diploid, competitive growth, turbidostat growth in FPM medium, Relative growth score: -0.0028 PMID:22244311
- RPL35B: null, heterozygous diploid, competitive growth PMID:15716499; null, heterozygous diploid, competitive growth, turbidostat growth in FPM medium, Relative growth score: -0.0099 PMID:22244311
- RIB7: null, heterozygous diploid, systematic mutation set PMID:29768403
- APE3 (aminopeptidase Y): null, heterozygous diploid, competitive growth, turbidostat growth in FPM medium, Relative growth score: -0.0147 PMID:22244311
- RPC34: null, heterozygous diploid, competitive growth, turbidostat growth in FPM medium, Relative growth score: -0.0056 PMID:22244311; null, heterozygous diploid, systematic mutation set PMID:29768403
- BBP1 (Bbp1p): null, heterozygous diploid, competitive growth, turbidostat growth in FPM medium, Relative growth score: -0.0076 PMID:22244311
- YOR019W: null, heterozygous diploid, competitive growth, turbidostat growth in FPM medium, Relative growth score: -0.0026 PMID:22244311
- ATP10: null, heterozygous diploid, competitive growth, turbidostat growth in FPM medium, Relative growth score: -0.0091 PMID:22244311
- SPO75: null, heterozygous diploid, competitive growth, turbidostat growth in FPM medium, Relative growth score: -0.0032 PMID:22244311
- FIG4 (phosphatidylinositol-3,5-bisphosphate 5-phosphatase): null, heterozygous diploid, competitive growth, conditions that mimic Phase II of a batch fermentation (equi PMID:24040173
- YIL108W: null, heterozygous diploid, competitive growth, turbidostat growth in FPM medium, Relative growth score: -0.0034 PMID:22244311
- STE24: null, heterozygous diploid, competitive growth, turbidostat growth in FPM medium, Relative growth score: -0.0026 PMID:22244311; null, heterozygous diploid, competitive growth, conditions that mimic Phase I of a batch fermentation (equiv PMID:24040173
- SXM1: null, heterozygous diploid, competitive growth, turbidostat growth in FPM medium, Relative growth score: -0.0055 PMID:22244311
- GET4: null, heterozygous diploid, competitive growth, turbidostat growth in FPM medium, Relative growth score: -0.0023 PMID:22244311
- YLR235C: null, heterozygous diploid, competitive growth, turbidostat growth in FPM medium, Relative growth score: -0.0048 PMID:22244311
- PAU11: null, heterozygous diploid, competitive growth, turbidostat growth in FPM medium, Relative growth score: -0.0037 PMID:22244311
- RPL16B: null, heterozygous diploid, competitive growth PMID:15716499
- SPE4: null, heterozygous diploid, competitive growth, conditions that mimic Phase I of a batch fermentation (equiv PMID:24040173
- SSO2: null, heterozygous diploid, competitive growth, turbidostat growth in FPM medium, Relative growth score: -0.004 PMID:22244311
- TRL1 (tRNA ligase): null, heterozygous diploid, systematic mutation set PMID:29768403
- YLR184W: null, heterozygous diploid, competitive growth, turbidostat growth in FPM medium, Relative growth score: -0.0111 PMID:22244311
- ATG8: null, heterozygous diploid, competitive growth, turbidostat growth in FPM medium, Relative growth score: -0.0044 PMID:22244311
- SEC12: null, heterozygous diploid, systematic mutation set PMID:29768403
- RPC11: null, heterozygous diploid, competitive growth, turbidostat growth in FPM medium, Relative growth score: -0.0051 PMID:22244311
- YLR252W: null, heterozygous diploid, competitive growth, turbidostat growth in FPM medium, Relative growth score: -0.0054 PMID:22244311
- CSM2: null, heterozygous diploid, competitive growth, turbidostat growth in FPM medium, Relative growth score: -0.0049 PMID:22244311
- BNI1: null, heterozygous diploid, competitive growth, turbidostat growth in FPM medium, Relative growth score: -0.0048 PMID:22244311
- SUB2: null, heterozygous diploid, systematic mutation set PMID:29768403
- MPC54: null, heterozygous diploid, competitive growth, turbidostat growth in FPM medium, Relative growth score: -0.0044 PMID:22244311
- NEW1: null, heterozygous diploid, competitive growth, turbidostat growth in FPM medium, Relative growth score: -0.0047 PMID:22244311
- TRM5: null, heterozygous diploid, systematic mutation set PMID:29768403
- DPH2: null, heterozygous diploid, competitive growth, turbidostat growth in FPM medium, Relative growth score: -0.0056 PMID:22244311
- ACT1: null, heterozygous diploid, competitive growth PMID:15716499; null, heterozygous diploid, systematic mutation set PMID:29768403
- SSY5: null, heterozygous diploid, systematic mutation set PMID:29768403
- COQ4 (ubiquinone biosynthesis protein COQ4): null, heterozygous diploid, competitive growth, turbidostat growth in FPM medium, Relative growth score: -0.0042 PMID:22244311
- UTP18: null, heterozygous diploid, competitive growth, turbidostat growth in FPM medium, Relative growth score: -0.0076 PMID:22244311
- TAF10: null, heterozygous diploid, systematic mutation set PMID:29768403
- POL30: null, heterozygous diploid, competitive growth, turbidostat growth in FPM medium, Relative growth score: -0.0037 PMID:22244311; null, heterozygous diploid, systematic mutation set PMID:29768403
- RPN4 (stress-regulated transcription factor RPN4): null, heterozygous diploid, competitive growth, turbidostat growth in FPM medium, Relative growth score: -0.0035 PMID:22244311
- SKI3: null, heterozygous diploid, competitive growth, conditions that mimic Phase I of a batch fermentation (equiv PMID:24040173
- TDA5: null, heterozygous diploid, competitive growth, turbidostat growth in FPM medium, Relative growth score: -0.0023 PMID:22244311
- UTR4 (putative acireductone synthase UTR4): null, heterozygous diploid, competitive growth, turbidostat growth in FPM medium, Relative growth score: -0.0059 PMID:22244311
- CDC50: null, heterozygous diploid, competitive growth, turbidostat growth in FPM medium, Relative growth score: -0.0062 PMID:22244311
- CCT4: null, heterozygous diploid, competitive growth PMID:15716499; null, heterozygous diploid, competitive growth, turbidostat growth in FPM medium, Relative growth score: -0.008 PMID:22244311; null, heterozygous diploid, systematic mutation set PMID:29768403
- TLG1: null, heterozygous diploid, competitive growth, turbidostat growth in FPM medium, Relative growth score: -0.0072 PMID:22244311
- RPS1B: null, heterozygous diploid, competitive growth PMID:15716499; null, heterozygous diploid, competitive growth, turbidostat growth in FPM medium, Relative growth score: -0.0088 PMID:22244311
- HFI1: null, heterozygous diploid, competitive growth, turbidostat growth in FPM medium, Relative growth score: -0.004 PMID:22244311
- YKL070W: null, heterozygous diploid, competitive growth, turbidostat growth in FPM medium, Relative growth score: -0.0031 PMID:22244311
- ERS1: null, heterozygous diploid, competitive growth, turbidostat growth in FPM medium, Relative growth score: -0.0027 PMID:22244311
- SEC26: null, heterozygous diploid, systematic mutation set PMID:29768403
- SML1: null, heterozygous diploid, competitive growth, conditions that mimic Phase I of a batch fermentation (equiv PMID:24040173
- YOL014W: null, heterozygous diploid, competitive growth, turbidostat growth in FPM medium, Relative growth score: -0.0051 PMID:22244311
- SPR28: null, heterozygous diploid, competitive growth, turbidostat growth in FPM medium, Relative growth score: -0.0023 PMID:22244311
- SNO4: null, heterozygous diploid, competitive growth, turbidostat growth in FPM medium, Relative growth score: -0.0032 PMID:22244311
- SHQ1: null, heterozygous diploid, competitive growth, turbidostat growth in FPM medium, Relative growth score: -0.0052 PMID:22244311
- YGR265W: null, heterozygous diploid, systematic mutation set PMID:29768403
- YDL144C: null, heterozygous diploid, competitive growth, turbidostat growth in FPM medium, Relative growth score: -0.0132 PMID:22244311; null, heterozygous diploid, competitive growth, conditions that mimic Phase I of a batch fermentation (equiv PMID:24040173
- UMP1: null, heterozygous diploid, competitive growth PMID:15716499; null, heterozygous diploid, competitive growth, turbidostat growth in FPM medium, Relative growth score: -0.0138 PMID:22244311
- ERG24: null, heterozygous diploid, competitive growth, turbidostat growth in FPM medium, Relative growth score: -0.0046 PMID:22244311
- NUT1: null, heterozygous diploid, competitive growth, turbidostat growth in FPM medium, Relative growth score: -0.0082 PMID:22244311
